# B cell homeostasis

Organism: Homo sapiens
Source: Harmonizome dataset GO Biological Process Annotations 2023
Set type: biological process
Association: gene-biological process associations from curated gene annotations
Measurement: association by literature curation

The process of regulating the proliferation and elimination of B cells such that the total number of B cells within a whole or part of an organism is stable over time in the absence of an outside stimulus. (Gene Ontology, GO_0001782)

Genes (10):
CAMLG, DOCK10, DOCK11, GAPT, LYN, MEF2C, NCKAP1L, PPP2R3C, TNFAIP3, TNFRSF13B

Link: http://amigo.geneontology.org/amigo/term/GO_0001782
